Organism: Homo sapiens
Source: ChEA3 tissue library, lymphatic
Content: genes co-expressed with the factor in samples of this tissue

Co-expressed genes (300):
CDC42BPA, NHSL1, RBFOX2, ANKRD50, ASAP2, ANXA2, NRG3, NFIB, MPDZ, MID1, MYOF, TJP1, ELAPOR2, AFAP1, LRP6, ARHGEF28, PTK2, CRIM1, JUP, MYO1D, EPHB2, ARSJ, NECTIN3, DDAH1, HTR1B,
CAMSAP2, GNG12, ARHGAP21, PCDHGB5, SOCS6, APLP2, ATF6, ZFYVE9, DOCK1, SPIRE1, YES1, NCKAP1, CALU, BMP6, ARHGEF12, JCAD, PRSS12, RBMS2, PTPN14, DPY19L1, CANX, PAWR, THSD4, SGIP1, PTTG1IP,
PRXL2A, APP, COL8A1, SMAD9, CDH5, SLK, BMPR2, TBX18, JAG1, MYO10, LAMA4, ADAMTS18, P3H4, PRRG1, CTNND1, PSG4, AK5, TNFRSF21, NALCN, PARD3, MAP1B, CPNE2, SGMS2, EFEMP1, RAI14,
CXADR, AGPS, ZNF521, SCN5A, MYH10, ATP9A, MTUS1, ARHGAP29, UACA, RP11-365D23.4, TXNDC5, ICMT, KIF3C, WWTR1, PTGFRN, HDLBP, LRCH2, CDC27, SH3D19, SLC12A2, PURG, SLC4A11, S100A16, GALNT1, DOCK4,
MCFD2, FLRT2, TWSG1, CTDSPL, NXN, PPFIBP1, RP11-115L11.1, FAM114A1, TMTC3, MARCKS, MSANTD3, SEMA3A, PRSS23, AWAT2, GPR143, PGM2L1, SHB, ITGA6, WWC2, KLHL4, PREX2, VKORC1L1, DNAJB4, RASSF8, NRARP,
PCDHGA4, ANLN, PTPRK, PTPRF, TRIM16, TFPI, LRRC8A, TANC1, EFNA5, PLS3, ZNF697, SEC23A, EPHA2, NYAP1, EXOC6, ADORA2B, ENKUR, CD9, B3GLCT, MET, ADRB1, TGFBR2, PXDN, GREB1L, NHSL2,
FNDC3B, CTNNA1, CYFIP1, ITGA2, KIAA1671, MAGI3, EML1, VANGL1, EEA1, TCF15, ARHGEF10, PLSCR4, TM4SF18, CNN3, FRMD6, BACE2, COL4A1, ZFPM2, IGF2BP2, BMP4, PDLIM5, ALDH1A1, NOX4, SHROOM2, GAPDHP33,
ITSN1, TGFB2, NPM1P13, LIMS3, P4HA3, CTNNAL1, RUNX1T1, PAM, QKI, GLCE, GAS2L3, PHACTR2, FLNB, KIF1C, PCDHGA11, RP11-403D15.1, AFDN, TUBB6, B3GALNT2, LIMS1, FAM171A1, MYCT1, CAV1, TNPO1, GNG11,
CDK2AP1, ALCAM, ACVRL1, ALPK3, NRP2, RIN2, PIEZO2, ZSWIM5, LAMC1, AC003080.4, PODXL, TBX1, ZNF704, CDH13, MFAP2, ADAMTSL1, BST1, AJUBA, THSD7A, ANKRD1, MAP7D3, ZNF423, SHE, RNF152, CTTN,
CNTNAP3, ECSCR, PGAP4, TMX2P1, FAT4, USP13, HOXD1, RAC3, BMX, PDP1, HOXA2, MID2, LOX, ZNF185, CPD, PAFAH1B2, PRTFDC1, SEPTIN11, PARVA, SH3BGRL2, ALS2, BCAT1, SASH1, ASPH, PCDHGB7,
NID1, TMEFF1, BPNT2, AC073109.2, GFRA1, MALL, ULBP3, PECAM1, RNF217, C8orf48, AFAP1L1, HOXD10, CLEC14A, MYLK2, ITGB1, ADGRL4, CAV2, RBM17P2, SORBS2, TACSTD2, PLXNA2, BTBD3, ST6GALNAC3, TM4SF1, FNBP1L,
ZNF702P, IPO7, REEP3, ID1, SLC2A12, EXOC6B, SMAD6, MYO1C, KCTD12, AKAP12, RASAL2, PCDH1, BMAL2, MOV10L1, CNTNAP3B, ADAM9, RP11-382A20.3, PTCHD4, FKBP9, TEX2, DAB2, FEZ2, DLG1, EHD2, GCNT2

Transcription factor: ZFHX4 (zinc finger homeobox 4)
